# paraplegia

Organism: Rattus norvegicus
Source: Rat Genome Database disease ontology annotations
Evidence codes: IEP expression pattern; ISO sequence orthology

Severe or complete loss of motor function in the lower extremities and lower portions of the trunk. This condition is most often associated with SPINAL CORD DISEASES, although BRAIN DISEASES; PERIPHERAL NERVOUS SYSTEM DISEASES; NEUROMUSCULAR DISEASES; and MUSCULAR DISEASES may also cause bilateral leg weakness.

Genes annotated directly (65):
- Abcc6 (ATP binding cassette subfamily C member 6): ISO from ClinVar PMID:16410789
- Abhd16a (abhydrolase domain containing 16A, phospholipase): ISO from ClinVar PMID:25741868
- Akt1 (AKT serine/threonine kinase 1): IEP PMID:18236467
- Als2 (alsin Rho guanine nucleotide exchange factor ALS2): ISO from ClinVar PMID:11586298
- Ap4b1 (adaptor related protein complex 4 subunit beta 1): ISO from ClinVar PMID:18414213
- Ap4e1 (adaptor related protein complex 4 subunit epsilon 1): ISO from ClinVar PMID:16199547
- Ap4m1 (adaptor related protein complex 4 subunit mu 1): ISO from ClinVar PMID:24700674
- Ap4s1 (adaptor related protein complex 4 subunit sigma 1): ISO from ClinVar PMID:16199547
- Ap5z1 (adaptor related protein complex 5 subunit zeta 1): ISO from ClinVar PMID:28492532
- Arsi (arylsulfatase family, member I): ISO from ClinVar PMID:25741868
- Atg7 (autophagy related 7): IEP PMID:23055316
- Atl1 (atlastin GTPase 1): ISO from ClinVar PMID:15184642
- Atp13a2 (ATPase cation transporting 13A2): ISO from ClinVar PMID:25741868
- B4galnt1 (beta-1,4-N-acetyl-galactosaminyl transferase 1): ISO from ClinVar PMID:16199547
- Becn1 (beclin 1): IEP PMID:23055316
- Bicd2 (BICD cargo adaptor 2): ISO from ClinVar PMID:25741868
- C1h19orf12 (similar to human chromosome 19 open reading frame 12): ISO from ClinVar PMID:21981780
- Capn1 (calpain 1): ISO from ClinVar PMID:25741868
- Coa8 (cytochrome c oxidase assembly factor 8): ISO from ClinVar PMID:25175347
- Col4a1 (collagen type IV alpha 1 chain): ISO from ClinVar PMID:23225343
- Cpt1c (carnitine palmitoyltransferase 1c): ISO from ClinVar PMID:25741868
- Ctnnb1 (catenin beta 1): ISO from ClinVar PMID:25741868
- Cyp2u1 (cytochrome P450, family 2, subfamily u, polypeptide 1): ISO from ClinVar PMID:16199547
- Cyp7b1 (cytochrome P450 family 7 subfamily B member 1): ISO from ClinVar PMID:15007371
- Egr2 (early growth response 2): ISO from ClinVar
- Epb41l4a (erythrocyte membrane protein band 4.1 like 4A): ISO from ClinVar
- Erlin2 (ER lipid raft associated 2): ISO from ClinVar PMID:16199547
- Fa2h (fatty acid 2-hydroxylase): ISO from ClinVar PMID:15337768
- Fars2 (phenylalanyl-tRNA synthetase 2, mitochondrial): ISO from ClinVar PMID:25741868
- Foxo4 (forkhead box O4): IEP PMID:18236467
- Gba2 (glucosylceramidase beta 2): ISO from ClinVar PMID:16199547
- Gjc2 (gap junction protein, gamma 2): ISO from ClinVar PMID:15192806
- Hpdl (4-hydroxyphenylpyruvate dioxygenase-like): ISO from ClinVar PMID:25741868
- Hspd1 (heat shock protein family D (Hsp60) member 1): ISO from ClinVar PMID:17072495
- Hycc1 (hyccin PI4KA lipid kinase complex subunit 1): ISO from ClinVar PMID:25741868
- Irf2bpl (interferon regulatory factor 2 binding protein-like): ISO from ClinVar PMID:25741868
- Kcnv2 (potassium voltage-gated channel modifier subfamily V member 2): ISO from ClinVar PMID:17896311
- Kdm5c (lysine demethylase 5C): ISO from ClinVar PMID:15586325
- Kif1a (kinesin family member 1A): ISO from ClinVar PMID:16199547
- Kif5a (kinesin family member 5A): ISO from ClinVar PMID:15452312
- L1cam (L1 cell adhesion molecule): ISO from ClinVar PMID:10469653
- Mgme1 (mitochondrial genome maintenance exonuclease 1): ISO from ClinVar PMID:25741868
- mt-Atp6 (ATP synthase 6, mitochondrial): ISO from ClinVar PMID:16217706
- mt-Nd1 (NADH dehydrogenase 1, mitochondrial): ISO from ClinVar PMID:10976107
- Mthfr (methylenetetrahydrofolate reductase): ISO from ClinVar PMID:25741868
- Mtrfr (mitochondrial translation release factor in rescue): ISO from ClinVar PMID:20598281
- Nefl (neurofilament light chain): ISO from ClinVar PMID:12477167
- Nhlrc1 (NHL repeat containing E3 ubiquitin protein ligase 1): ISO from ClinVar PMID:12958597
- Nipa1 (NIPA magnesium transporter 1): ISO from ClinVar PMID:25741868
- Nos2 (nitric oxide synthase 2): IEP PMID:21959174
- Reep1 (receptor accessory protein 1): ISO from ClinVar PMID:16826527
- Rnaseh2b (ribonuclease H2, subunit B): ISO from ClinVar PMID:16845400
- Rtn2 (reticulon 2): ISO from ClinVar PMID:16199547
- Sacs (sacsin molecular chaperone): ISO from ClinVar PMID:10655055
- Samd9l (sterile alpha motif domain containing 9 like): ISO from ClinVar PMID:25741868
- Slc16a2 (solute carrier family 16 member 2): ISO from ClinVar PMID:15889350
- Slc33a1 (solute carrier family 33 member 1): ISO from ClinVar PMID:22243965
- Smc1a (structural maintenance of chromosomes 1A): ISO from ClinVar PMID:25741868
- Spast (spastin): ISO from ClinVar PMID:11309678
- Spg11 (SPG11 vesicle trafficking associated, spatacsin): ISO from ClinVar PMID:19105190
- Sptan1 (spectrin, alpha, non-erythrocytic 1): ISO from ClinVar PMID:25741868
- Tfg (trafficking from ER to golgi regulator): ISO from ClinVar PMID:23479643
- Vamp1 (vesicle-associated membrane protein 1): ISO from ClinVar PMID:28492532
- Zfyve26 (zinc finger FYVE-type containing 26): ISO from ClinVar PMID:16199547
- Zfyve27 (zinc finger FYVE-type containing 27): ISO from ClinVar PMID:16199547

Further genes annotated to more specific terms (254):
Borcs7, Kcnj2, Col9a3, Slc1a4, Brca1, Uchl1, Ighmbp2, Sorl1, Atpaf2, Scn2a, Tmem63c, Yars1, Myt1, Col6a2, Spg21, Lamb1, Prkce, Cox20, Nrg1, Pnpla6, Slc9a1, Col5a3, Reep2, Atp5mc3, Tbcb,
Gars1, Mboat7, Tgfb1, Trmu, Actn2, Csf1r, Dcx, Tubb3, Pgap1, Kif1c, Spop, Rnf170, Samhd1, Milr1, Dmd, Col6a3, Thoc6, Flna, Spg7, Snrnp200, Ube3a, Atm, Stt3a, Myh7, Magel2,
Bdp1, Clcn4, Pmpcb, Dhx30, Tceal1, Ryr1, Ficd, Cacna1a, L2hgdh, Pten, Dgkz, Cp, Med12, Elovl4, Grin1, Crebbp, Pla2g6, Polr3a, Ehmt1, Fga, Rtn4ip1, Ccdc82, Ifih1, Tbk1, Cacna1d,
Ino80, Vps13a, Wdr48, Fgfr1, Kif4a, Erlin1, mt-Nd4, Entpd1, Gbe1, Gabrb3, Iba57, Ap5b1, Chchd10, Trpm3, Arid1b, Dnajc16, Mfsd8, Gnb1, Mvk, Klc2, Polg, Kcnb1, Nus1, Col3a1, Ddhd2,
Dnm1, Fus, Hfe, Nfu1, Dars1, Mef2c, Mrps34, Dars2, Pcyt2, Plekhg5, Usp9x, Zfr, Arid2, Col2a1, Tbck, Mars2, Chd3, Cep41, Satb2, Gfap, Fgg, Grin2b, Arhgef9, Cct5, Pdha1,
Gamt, Fat4, Cacna1s, Pax5, Lrba, Rttn, Trpv4, Slc1a5, Kmt2e, Arsb, Tbc1d24, Dnm1l, Twnk, Sod1, Kcnc3, Kpna3, Gabrb2, Washc5, Kcnq2, Echs1, Mecp2, Tars2, Nptn, Setx, Cnksr2,
Smarca4, Slc34a3, Lrp5, Kidins220, Col11a1, Thap1, Kirrel3, Adgrb2, Mipep, Tbr1, Dok7, Abca4, Puf60, Ankrd11, Nudt2, Csmd1, Dhdds, Tubb4a, Cic, Cul4b, Piezo2, Opa1, Bscl2, Vps37a, Ndufaf6,
Mars1, Gad1, Ears2, Setbp1, Atn1, Pafah1b1, Pqbp1, Slc6a1, Spart, Adar, Mag, Ank2, Jak3, Ago2, Snapc4, Sptssa, Ezh1, Nt5c2, Kansl1, Tbcd, Ubap1, Kdm5b, Ddhd1, Braf, Ccdc88c,
Dync1h1, Tecpr2, mt-Co1, G4, Col5a1, Atp7a, Selenoi, Mutyh, Vps13d, Tomm70, Cask, Nubpl, Msto1, Plp1, Chd7, Arl6ip1, Nsd2, Naa15, Usp8, Ttn, Camta1, Nono, Amfr, Ampd2, Mcoln1,
Sars2, Atp1a3, Aldh18a1, Adcy5, Myo7a, Kmt2c, Kmt2b, Slc6a3, Hnrnpdl, Rnaseh2a, Pi4ka, Dstyk, Tcf4, Hspb1, Ext1, Tuba1a, Lmna, Morc2, Gls, Nhs, Phf6, Opa3, Clcn1, Stub1, Nsd1,
Tmco1, H1f4, Taf1, Gnas

Identifier: DOID:607
Synonyms: ataxic paraplegia; Cerebral Paraplegia; Flaccid Paraplegia; lower paraplegia; Paralysis, Legs; Paralysis, Lower Extremities
Parent terms: is a central nervous system disease; is a Paralysis
Child terms with annotated genes: SPOAN syndrome (1); hereditary spastic paraplegia (299); Hypomyelination with Brainstem and Spinal Cord Involvement and Leg Spasticity (1)
